A1CF (APOBEC1 complementation factor)
Homo sapiens, LncTarD

Positively regulated targets (1):
- FAM224A (family with sequence similarity 224 member A): Malignant glioma, transcriptional regulation, cell proliferation(+);cell migration(+);cell invasion(+);apoptosis process(-); PMID 31186064
